Organism: Homo sapiens
Source: miEAA, miRPathDB GO Biological process mature

microRNAs (4):
hsa-miR-129-1-3p, hsa-miR-9-5p, hsa-miR-203a-3p, hsa-miR-490-5p

microRNA set: regulation of long-term synaptic potentiation
